Disease: spermatogenic failure 18
Species: Danio rerio
Database: Alliance of Genome Resources disease annotations
Description: A spermatogenic failure that is characterized by sperm flagellar morphological abnormalities that has material basis in homozygous or compound heterozygous mutation in the DNAH1 gene on chromosome 3p21.
Identifier: DOID:0070165
Synonyms: SPGF18
Parent terms: is a autosomal recessive disease; is a spermatogenic failure
Evidence codes: IEA electronic annotation

Associated genes (1):
- dnah1 (dynein, axonemal, heavy chain 1): implicated via orthology, IEA based on DNAH1 (Hsa)
